Organism: Bos taurus
Source: Gene Ontology annotations
Aspect: cellular component
Evidence codes: IEA electronic annotation

Genes annotated directly (2):
- DAGLA (diacylglycerol lipase alpha): located in, IEA
- SLITRK1 (SLIT and NTRK like family member 1): located in, IEA

GO term: varicosity
Non-terminal inflated portion of the axon, containing the specialized apparatus necessary to release neurotransmitters.
Identifier: GO:0043196
Parent terms: is a cellular anatomical structure; part of main axon
